Abnormal Head Movements MP:0000436
Mus musculus, Enrichr library MGI Mammalian Phenotype Level 4 2024

Set type: genes associated with a phenotype
Resource: http://www.informatics.jax.org/

Genes (10):
- Myo7a (myosin VIIA)
- Vangl2 (VANGL planar cell polarity 2)
- Otc (ornithine transcarbamylase)
- Lrp6 (low density lipoprotein receptor-related protein 6)
- Pex2 (peroxisomal biogenesis factor 2)
- Psap (prosaposin)
- Cacnb4 (calcium channel, voltage-dependent, beta 4 subunit)
- Ugt8a (UDP galactosyltransferase 8A)
- Neurod1 (neurogenic differentiation 1)
- Grid2 (glutamate receptor, ionotropic, delta 2)
